BL6524 (BRAF)
Homo sapiens, Harmonizome dataset NURSA Protein Complexes

Set type: protein complex
Association: protein-protein complex associations by identification of protein in complex recovered using IP-MS
Measurement: protein complex by immuno-precipitation followed by mass spectrometry

Genes (115):
- ALDOA (aldolase, fructose-bisphosphate A)
- ANXA1 (annexin A1)
- ARAF (A-Raf proto-oncogene, serine/threonine kinase)
- ARHGEF2 (Rho/Rac guanine nucleotide exchange factor 2)
- B3GLCT (beta 3-glucosyltransferase)
- BRAF (B-Raf proto-oncogene, serine/threonine kinase)
- CAND1 (cullin associated and neddylation dissociated 1)
- CCAR2 (cell cycle and apoptosis regulator 2)
- CCT3 (chaperonin containing TCP1 subunit 3)
- CCT7 (chaperonin containing TCP1 subunit 7)
- CCT8 (chaperonin containing TCP1 subunit 8)
- CHD4 (chromodomain helicase DNA binding protein 4)
- CHD5 (chromodomain helicase DNA binding protein 5)
- COPZ1 (coat protein complex I subunit zeta 1)
- CUX1 (cut like homeobox 1)
- DCD (dermcidin)
- DDB1 (damage specific DNA binding protein 1)
- DDIT4 (DNA damage inducible transcript 4)
- DDX17 (DEAD-box helicase 17)
- DDX39A (DExD-box helicase 39A)
- DDX46 (DEAD-box helicase 46)
- DDX5 (DEAD-box helicase 5)
- DDX52 (DExD-box helicase 52)
- DLAT (dihydrolipoamide S-acetyltransferase)
- DLST (dihydrolipoamide S-succinyltransferase)
- DSP (desmoplakin)
- EEF1A1 (eukaryotic translation elongation factor 1 alpha 1)
- EEF1A2 (eukaryotic translation elongation factor 1 alpha 2)
- EIF4A2 (eukaryotic translation initiation factor 4A2)
- ENO1 (enolase 1)
- FHL2 (four and a half LIM domains 2)
- FUBP1 (far upstream element binding protein 1)
- GAPDH (glyceraldehyde-3-phosphate dehydrogenase)
- GATAD2B (GATA zinc finger domain containing 2B)
- GTF2I (general transcription factor IIi)
- GTF2IRD2B (GTF2I repeat domain containing 2B)
- GTF3C5 (general transcription factor IIIC subunit 5)
- H2BC10 (H2B clustered histone 10)
- HDAC1 (histone deacetylase 1)
- HNRNPA1 (heterogeneous nuclear ribonucleoprotein A1)
- HNRNPK (heterogeneous nuclear ribonucleoprotein K)
- HNRNPU (heterogeneous nuclear ribonucleoprotein U)
- HSP90AA1 (heat shock protein 90 alpha family class A member 1)
- HSP90AB1 (heat shock protein 90 alpha family class B member 1)
- HSPA1B (heat shock protein family A (Hsp70) member 1B)
- HSPA1L (heat shock protein family A (Hsp70) member 1 like)
- HSPA2 (heat shock protein family A (Hsp70) member 2)
- HSPA5 (heat shock protein family A (Hsp70) member 5)
- HSPA6 (heat shock protein family A (Hsp70) member 6)
- HSPA8 (heat shock protein family A (Hsp70) member 8)
- HSPD1 (heat shock protein family D (Hsp60) member 1)
- IGFBP3 (insulin like growth factor binding protein 3)
- IPO9 (importin 9)
- KIF23 (kinesin family member 23)
- LDHA (lactate dehydrogenase A)
- LDHB (lactate dehydrogenase B)
- MATR3 (matrin 3)
- MKI67 (marker of proliferation Ki-67)
- MTA2 (metastasis associated 1 family member 2)
- MTA3 (metastasis associated 1 family member 3)
- NACC1 (nucleus accumbens associated 1)
- NAT10 (N-acetyltransferase 10)
- NOLC1 (nucleolar and coiled-body phosphoprotein 1)
- NPM1 (nucleophosmin 1)
- NUMA1 (nuclear mitotic apparatus protein 1)
- PARP1 (poly(ADP-ribose) polymerase 1)
- PCBP1 (poly(rC) binding protein 1)
- PCBP2 (poly(rC) binding protein 2)
- PCBP3 (poly(rC) binding protein 3)
- PCMTD1 (protein-L-isoaspartate (D-aspartate) O-methyltransferase domain containing 1)
- PFN1 (profilin 1)
- POLR1A (RNA polymerase I subunit A)
- POLR1C (RNA polymerase I and III subunit C)
- PPIA (peptidylprolyl isomerase A)
- PRDX1 (peroxiredoxin 1)
- PRKDC (protein kinase, DNA-activated, catalytic subunit)
- PSME3 (proteasome activator subunit 3)
- PTBP1 (polypyrimidine tract binding protein 1)
- RACGAP1 (Rac GTPase activating protein 1)
- RAF1 (Raf-1 proto-oncogene, serine/threonine kinase)
- RBBP4 (RB binding protein 4, chromatin remodeling factor)
- RBBP7 (RB binding protein 7, chromatin remodeling factor)
- RBM39 (RNA binding motif protein 39)
- RFC4 (replication factor C subunit 4)
- RFC5 (replication factor C subunit 5)
- RIF1 (replication timing regulatory factor 1)
- RPRD2 (regulation of nuclear pre-mRNA domain containing 2)
- RUVBL1 (RuvB like AAA ATPase 1)
- RUVBL2 (RuvB like AAA ATPase 2)
- SFPQ (splicing factor proline and glutamine rich)
- SPACA7 (sperm acrosome associated 7)
- TARDBP (TAR DNA binding protein)
- TCOF1 (treacle ribosome biogenesis factor 1)
- TJP1 (tight junction protein 1)
- TJP3 (tight junction protein 3)
- TKT (transketolase)
- TOP2A (DNA topoisomerase II alpha)
- TP53BP1 (tumor protein p53 binding protein 1)
- TRIM21 (tripartite motif containing 21)
- TRIM39 (tripartite motif containing 39)
- TUBA1C (tubulin alpha 1c)
- TUBA3E (tubulin alpha 3e)
- TUBA4A (tubulin alpha 4a)
- TUBB (tubulin beta class I)
- TUBB2A (tubulin beta 2A class IIa)
- TUBB4B (tubulin beta 4B class IVb)
- TUBB6 (tubulin beta 6 class V)
- TUBB7P (tubulin beta 7 pseudogene)
- UBA1 (ubiquitin like modifier activating enzyme 1)
- UBA52 (ubiquitin A-52 residue ribosomal protein fusion product 1)
- VIM (vimentin)
- YWHAB (tyrosine 3-monooxygenase/tryptophan 5-monooxygenase activation protein beta)
- YWHAE (tyrosine 3-monooxygenase/tryptophan 5-monooxygenase activation protein epsilon)
- YWHAG (tyrosine 3-monooxygenase/tryptophan 5-monooxygenase activation protein gamma)
- YWHAZ (tyrosine 3-monooxygenase/tryptophan 5-monooxygenase activation protein zeta)
